Structure: fused midgut primordium
Species: Drosophila melanogaster
Database: Alliance of Genome Resources curated wild-type expression
Description: The developing larval midgut from the beginning of fusion of the anterior and posterior midgut primordia during stage 12 through the completion of fusion at the dorsal and ventral midlines during stage 15 to the completion of gastric caecum development during stage 16.
Identifier: FBbt:00007593
Parent terms: is a embryonic/larval midgut primordium
Child terms with annotated genes: embryonic midgut constriction (35); embryonic midgut chamber (207); anterior fused midgut primordium (2); posterior fused midgut primordium (1); gastric caecum primordium (7)

Genes expressed here (10):
- Cf2 (Chorion factor 2): (embryonic stage 14, immunohistochemistry) PMID:12204268; (embryonic stage 15, immunohistochemistry) PMID:12204268
- CYLD (Cylindromatosis): (embryonic stage 14, immunohistochemistry) PMID:17553907
- Eip75B (Ecdysone-induced protein 75B): (embryonic stage 12, RNA in situ) PMID:20093179
- Hr3 (Hormone receptor 3): (embryonic stage 12, RNA in situ) PMID:20093179
- moody (moody): (embryonic stage 13, RNA in situ) PMID:14691551
- mtSSB (mitochondrial single stranded DNA-binding protein): (embryonic stage 13, RNA in situ) PMID:10788480; (embryonic stage 14, RNA in situ) PMID:10788480; 1 more
- Pdp1 (PAR-domain protein 1): (embryonic stage 13, RNA in situ) PMID:10926776; (embryonic stage 15, immunohistochemistry) PMID:10926776; 3 more
- Pits (Protein interacting with Ttk69 and Sin3A): (embryonic stage 11, immunohistochemistry) PMID:27622813; (embryonic stage 13, immunohistochemistry) PMID:27622813; 3 more
- slbo (slow border cells): (embryonic stage 15, immunohistochemistry) PMID:1459454
- SPARC (Secreted protein, acidic, cysteine-rich): (embryonic stage 12, RNA in situ) PMID:18445681; (embryonic stage 13, RNA in situ) PMID:18445681

Further genes annotated to more specific terms (242):
Acbp2 Ag5r2 Agpat4 AIMP2 al Aldh Alp6 alpha-Est1 alpha-Est4 alpha-Est5 alpha4GT1 Ama AMPdeam anox Antp AP-1sigma AstC ATPsynF Bcs1 BomBc2 BomS1 bwa Cat Cbs CCT3
CG10209 CG10650 CG10962 CG11151 CG11241 CG11367 CG11686 CG11771 CG11961 CG1273 CG13102 CG13284 CG15044 CG15211 CG15347 CG16749 CG17032 CG17633 CG17841 CG18249 CG2811 CG30116 CG30160 CG31098 CG31233
CG31300 CG31323 CG31431 CG31463 CG32369 CG32500 CG32857 CG33502 CG34179 CG3420 CG34376 CG3699 CG3860 CG3939 CG43051 CG43693 CG4679 CG4752 CG4781 CG4839 CG5849 CG6180 CG7227 CG7248 CG7458
CG7702 CG7714 CG7881 CG7970 CG7992 CG8010 CG8562 CG8635 CG8785 CG9008 CG9084 CG9119 CG9360 CG9394 CG9451 CG9568 CG9673 Chchd3 cl Cndp2 cnn CNT2 Cox10 COX5B croc
Ctr1B Cyp4ad1 Cyp9b2 Cyt-c-p Daao1 Daao2 Decay Dg Dhrs4 dnk Dok Dph5 dpp dve E2f1 EndoG ERR exex FoxK Gabat galectin Galk GATAe gbb Gclm
Gdap1 GLaz Got2 GstO2 GstO3 GstS1 GstZ1 Gyc76C Hacl HHEX Hsdl2 hth Idh3b Inx7 Jon65Aiii Jon65Aiv kay Kaz-m1 kcc Kdsr lab lace lambdaTry LeuRS-m Lfg
LManV lncRNA:CR43836 M6 mAcon1 Mal-A3 Med mEFTs mex1 Mgstl Mmp2 mRpL1 mRpL14 mRpL23 mRpL24 mRpL9 mRpS29 mRpS31 mRpS6 mRpS7 Muc18B Muc55B nclb ND-18 ND-24 ND-42
ND-ACP ND-B14 ND-SGDH NK7.1 NLaz nmd Nup107 Orct ox p120ctn P32 p38a p38b P58IPK PCNA Pepck2 PGS1 Prx4 Ptx1 raw Ret RFeSP RnrS scb Scgalpha
Scgdelta ScpX scu SdhA sens-2 shakB Sk1 SLIRP1 slmo Sod1 speck spir Sply Spn55B Sps1 stv Su(P) Ten-a tkv Tm1 Traf-like Tre1 tsh Tsp29Fa Tsp42Eb
Tsp42Ec Ubx Ugt35A1 UK114 und Uqcc1 Vav Vha26 Vha36-1 Vha44 vnd Wnt10 Wnt4 yip2 yip7 Zip89B ZnT41F
